Structure: pectoral fin (part 3 of 3)
Species: Danio rerio
Database: Alliance of Genome Resources curated wild-type expression
Description: Paired fin that is located in the thoracic region of the body.
Identifier: ZFA:0001161
Synonyms: forefin; pectoral fins
Parent terms: is a paired fin
Child terms with annotated genes: pectoral fin musculature (607); pectoral fin skeleton (131); mesenchyme pectoral fin (62); pectoral fin vasculature (5); pectoral fin fold (15); pectoral fin nerve (2)
Aspect: zebrafish anatomy
Further genes annotated only to more specific terms: 552

Genes expressed here, continued:
- pi4kaa: (Pharyngula:Prim-25, RNA in situ) PMID:19887586; (Hatching:Long-pec, RNA in situ) PMID:19887586
- pip4k2aa: (Hatching:Long-pec, RNA in situ) PMID:23542014
- pitx3 (paired-like homeodomain 3): (Larval:Day 4, RNA in situ) PMID:15804565
- piwil1: (Hatching:Long-pec, RNA in situ) PMID:14516689
- pkd1a: (Larval:Protruding-mouth, RNA in situ) PMID:20335443
- pkd2: (Larval:Protruding-mouth, RNA in situ) PMID:16216239
- pknox1.2 (pbx/knotted 1 homeobox 1.2): (Pharyngula:Prim-25, RNA in situ) PMID:20423710; (Hatching:Long-pec, RNA in situ) PMID:20423710
- pla2g6: (Larval:Protruding-mouth, RNA in situ) PMID:42196263
- plag1: (Pharyngula:Prim-15, RNA in situ) PMID:16378757; (Pharyngula:Prim-25, RNA in situ) PMID:16378757; 1 more
- plagl2: (Hatching:Long-pec, RNA in situ) PMID:16378757
- plagx: (Hatching:Long-pec, RNA in situ) PMID:16378757; (Pharyngula:Prim-25, RNA in situ) PMID:16378757
- plce1: (Hatching:Long-pec, RNA in situ) PMID:19332147
- plekhh1 (pleckstrin homology, MyTH4 and FERM domain containing H1): (Pharyngula:Prim-15, RNA in situ); (Pharyngula:Prim-25, RNA in situ)
- plod1a: (Hatching:Long-pec, RNA in situ) PMID:17056240
- plod2: (Hatching:Long-pec, RNA in situ) PMID:17056240
- plpp2b: (Pharyngula:High-pec, RNA in situ); (Hatching:Long-pec, RNA in situ)
- plxnb2a.1: (Larval:Protruding-mouth, RNA in situ) PMID:20737504; (Hatching:Long-pec, RNA in situ) PMID:20737504; 1 more
- plxnb2b: (Hatching:Long-pec, RNA in situ) PMID:20737504
- pmp22a: (Pharyngula:Prim-25, RNA in situ); (Pharyngula:High-pec, RNA in situ); 2 more
- pmpca: (Pharyngula:High-pec, RNA in situ); (Pharyngula:Prim-25, RNA in situ); 2 more
- pold1: (Hatching:Long-pec, RNA in situ) PMID:16096653; (Pharyngula:Prim-15, RNA in situ) PMID:16096653
- pole2: (Pharyngula:Prim-15, RNA in situ); (Pharyngula:Prim-25, RNA in situ)
- pole3: (Pharyngula:Prim-25, RNA in situ); (Pharyngula:Prim-15, RNA in situ)
- pparda: (Pharyngula:Prim-15, RNA in situ); (Pharyngula:Prim-25, RNA in situ)
- ppargc1a (peroxisome proliferator-activated receptor gamma, coactivator 1 alpha): (Pharyngula:Prim-15, RNA in situ); (Hatching:Long-pec, RNA in situ); 2 more
- ppat (phosphoribosyl pyrophosphate amidotransferase): (Hatching:Long-pec, RNA in situ); (Pharyngula:Prim-25, RNA in situ); 2 more
- ppp1caa: (Hatching:Long-pec, RNA in situ)
- ppp1r1b: (Pharyngula:Prim-15, RNA in situ) PMID:27540357; (Hatching:Long-pec, RNA in situ) PMID:27540357
- ppp1r7: (Hatching:Long-pec, RNA in situ); (Pharyngula:Prim-25, RNA in situ); 2 more
- prdm16: (Hatching:Long-pec, RNA in situ) PMID:18231586
- prdm1a: (Pharyngula:Prim-25, RNA in situ) PMID:16790478; (Hatching:Long-pec, RNA in situ) PMID:18231586; 1 more
- prdm5: (Hatching:Long-pec, RNA in situ) PMID:23109401; (Hatching:Pec-fin, RNA in situ) PMID:23109401
- prelp: (Pharyngula:High-pec, RNA in situ); (Hatching:Long-pec, RNA in situ)
- prickle1a: (Pharyngula:Prim-25, RNA in situ); (Pharyngula:High-pec, RNA in situ); 2 more
- prickle1b: (Pharyngula:High-pec, RNA in situ); (Hatching:Long-pec, RNA in situ)
- prnpa: (Larval:Protruding-mouth, RNA in situ) PMID:15654888; (Hatching:Long-pec, RNA in situ) PMID:15654888
- prnprs3: (Larval:Protruding-mouth, RNA in situ) PMID:15654888; (Hatching:Long-pec, RNA in situ) PMID:15654888
- prrx1a: (Pharyngula:Prim-25, RNA in situ) PMID:21384471; (Hatching:Long-pec, RNA in situ) PMID:16474387
- prss23: (Hatching:Long-pec, RNA in situ) PMID:23213106
- ptch1 (patched 1): (Larval:Day 4, RNA-seq) PMID:39417578; (Larval:Day 5, RNA-seq) PMID:39417578; 6 more
- ptch2: (Pharyngula:High-pec, RNA-seq) PMID:39417578; (Hatching:Long-pec, RNA-seq) PMID:39417578; 16 more
- ptena: (Larval:Day 5, RNA in situ) PMID:16193492; (Hatching:Long-pec, RNA in situ) PMID:16193492
- ptenb: (Larval:Day 5, RNA in situ) PMID:16193492; (Hatching:Long-pec, RNA in situ) PMID:16193492
- ptges: (Pharyngula:High-pec, RNA in situ); (Pharyngula:Prim-25, RNA in situ); 2 more
- ptgr1.1 (prostaglandin reductase 1, tandem duplicate 1): (Pharyngula:Prim-25, RNA in situ); (Pharyngula:Prim-15, RNA in situ)
- pthlha: (Larval:Day 4, RNA in situ) PMID:22761277; (Larval:Protruding-mouth, RNA in situ) PMID:23159952
- pthlhb: (Larval:Day 4, RNA in situ) PMID:22761277
- ptmab: (Hatching:Long-pec, RNA in situ) PMID:18351673
- ptpn21: (Pharyngula:Prim-25, RNA in situ) PMID:17893246; (Pharyngula:High-pec, RNA in situ) PMID:17893246; 1 more
- ptpra: (Larval:Protruding-mouth, RNA in situ) PMID:11731262
- ptprfa: (Larval:Protruding-mouth, RNA in situ) PMID:11731262
- ptx3a: (Pharyngula:High-pec, RNA in situ); (Hatching:Long-pec, RNA in situ); 3 more
- puf60b: (Larval:Protruding-mouth, RNA in situ)
- pxylp1: (Pharyngula:High-pec, RNA in situ); (Hatching:Long-pec, RNA in situ); 2 more
- qars1 (glutaminyl-tRNA synthetase 1): (Hatching:Long-pec, RNA in situ) PMID:34872004
- qkia: (Hatching:Long-pec, RNA in situ) PMID:26727370; (Larval:Protruding-mouth, RNA in situ) PMID:26727370
- rab11al: (Pharyngula:High-pec, RNA in situ); (Pharyngula:Prim-25, RNA in situ); 2 more
- rab11ba: (Larval:Protruding-mouth, RNA in situ) PMID:31884948; (Larval:Day 4, RNA in situ) PMID:31884948
- rab3c: (Pharyngula:Prim-25, RNA in situ); (Pharyngula:Prim-15, RNA in situ)
- rab3ip: (Hatching:Long-pec, RNA in situ); (Pharyngula:High-pec, RNA in situ)
- rad21a: (Hatching:Long-pec, RNA in situ) PMID:17567667; (Hatching:Long-pec, RNA in situ) PMID:19723591
- ran: (Pharyngula:Prim-25, RNA in situ); (Hatching:Long-pec, RNA in situ)
- raph1b: (Hatching:Long-pec, RNA in situ); (Pharyngula:High-pec, RNA in situ); 2 more
- rarab: (Pharyngula:Prim-15, RNA in situ); (Hatching:Long-pec, RNA in situ) PMID:16455309; 2 more
- rarga: (Pharyngula:Prim-25, RNA in situ); (Pharyngula:Prim-15, RNA in situ); 2 more
- rargb: (Pharyngula:Prim-25, RNA in situ); (Pharyngula:Prim-15, RNA in situ)
- rars1: (Hatching:Long-pec, RNA in situ) PMID:34872004
- rasgef1bb: (Pharyngula:High-pec, RNA in situ); (Hatching:Long-pec, RNA in situ)
- rbbp4 (retinoblastoma binding protein 4): (Hatching:Long-pec, RNA in situ) PMID:29985950; (Larval:Protruding-mouth, RNA in situ) PMID:29985950
- rbmx: (Hatching:Long-pec, RNA in situ) PMID:15895365; (Larval:Protruding-mouth, RNA in situ) PMID:15895365
- rcl1 (RNA terminal phosphate cyclase-like 1): (Hatching:Long-pec, RNA in situ); (Pharyngula:High-pec, RNA in situ); 2 more
- rcn1 (reticulocalbin 1, EF-hand calcium binding domain): (Pharyngula:High-pec, RNA in situ); (Hatching:Long-pec, RNA in situ)
- rcn3: (Hatching:Long-pec, RNA in situ); (Pharyngula:High-pec, RNA in situ)
- rcor2: (Pharyngula:High-pec, RNA in situ); (Hatching:Long-pec, RNA in situ)
- rerea: (Hatching:Long-pec, RNA in situ) PMID:17576618
- rgs17: (Hatching:Long-pec, RNA in situ); (Pharyngula:High-pec, RNA in situ)
- rhbdl2: (Pharyngula:High-pec, RNA in situ); (Hatching:Long-pec, RNA in situ)
- rhoab: (Hatching:Long-pec, RNA in situ) PMID:16019189
- rnf2: (Larval:Protruding-mouth, RNA in situ) PMID:22619390
- robo1: (Pharyngula:High-pec, RNA in situ); (Hatching:Long-pec, RNA in situ)
- robo3: (Pharyngula:High-pec, RNA in situ); (Hatching:Long-pec, RNA in situ)
- romo1: (Pharyngula:High-pec, RNA in situ); (Hatching:Long-pec, RNA in situ)
- rpa1 (replication protein A1): (Pharyngula:Prim-15, RNA in situ) PMID:18811955; (Pharyngula:High-pec, RNA in situ) PMID:18811955; 1 more
- rpe65b: (Larval:Protruding-mouth, RNA in situ) PMID:17868371
- rpf2: (Pharyngula:Prim-15, RNA in situ); (Hatching:Long-pec, RNA in situ); 2 more
- rplp0: (Hatching:Long-pec, RNA in situ)
- rps17: (Pharyngula:Prim-25, RNA in situ); (Pharyngula:Prim-15, RNA in situ)
- rps2 (ribosomal protein S2): (Larval:Protruding-mouth, RNA in situ); (Pharyngula:Prim-25, RNA in situ); 1 more
- rpz: (Hatching:Long-pec, RNA in situ) PMID:19632218; (Larval:Protruding-mouth, RNA in situ) PMID:19632218
- rras2: (Pharyngula:High-pec, RNA in situ); (Hatching:Long-pec, RNA in situ)
- rrm2b: (Larval:Day 5, RNA in situ) PMID:21194559; (Larval:Protruding-mouth, RNA in situ) PMID:21194559; 1 more
- rspo2: (Pharyngula:Prim-25, RNA in situ) PMID:25448983; (Hatching:Long-pec, RNA in situ) PMID:25448983; 1 more
- rtknb (rhotekin b): (Pharyngula:Prim-15, RNA in situ); (Hatching:Long-pec, RNA in situ); 2 more
- rtn4a: (Larval:Protruding-mouth, RNA in situ) PMID:19041397; (Hatching:Long-pec, RNA in situ) PMID:19041397
- runx2a: (Pharyngula:Prim-25, RNA in situ) PMID:19161246; (Hatching:Long-pec, RNA in situ) PMID:19161246; 2 more
- runx2b: (Pharyngula:Prim-25, RNA in situ) PMID:19161246
- rxraa: (Pharyngula:Prim-15, RNA in situ); (Pharyngula:Prim-25, RNA in situ)
- rxrab: (Pharyngula:Prim-25, RNA in situ); (Pharyngula:High-pec, RNA in situ); 2 more
- s100a10b: (Larval:Day 5, RNA in situ) PMID:18275604
- s100p: (Larval:Protruding-mouth, RNA in situ) PMID:33728688
- sall1a: (Pharyngula:Prim-25, RNA in situ) PMID:16501170
- sap30l: (Larval:Protruding-mouth, RNA in situ) PMID:22821512
- sars1: (Hatching:Long-pec, RNA in situ) PMID:34872004
- sb:eu538: (Pharyngula:Prim-25, RNA in situ); (Pharyngula:Prim-15, RNA in situ)
- scn4aa (sodium channel, voltage-gated, type IV, alpha, a): (Larval:Protruding-mouth, RNA in situ) PMID:16615064
- scxa: (Hatching:Long-pec, RNA in situ) PMID:24803652; (Larval:Protruding-mouth, RNA in situ) PMID:24803652
- sdf4: (Pharyngula:Prim-25, RNA in situ); (Pharyngula:Prim-15, RNA in situ)
- sdhb: (Pharyngula:High-pec, RNA in situ); (Hatching:Long-pec, RNA in situ)
- sel1l: (Larval:Protruding-mouth, RNA in situ) PMID:29215726
- selenbp1: (Hatching:Long-pec, RNA in situ) PMID:29738878
- selenoh: (Hatching:Long-pec, RNA in situ); (Pharyngula:High-pec, RNA in situ)
- sema3d: (Pharyngula:Prim-25, RNA in situ); (Pharyngula:High-pec, RNA in situ); 4 more
- sema3fa: (Hatching:Pec-fin, RNA in situ) PMID:17879313; (Larval:Protruding-mouth, RNA in situ) PMID:17879313
- sema3h: (Larval:Protruding-mouth, RNA in situ) PMID:15939377
- sema4c: (Pharyngula:High-pec, RNA in situ); (Hatching:Long-pec, RNA in situ)
- serpinb1l1: (Adult, RT-PCR) PMID:36772997
- serpinb1l3: (Adult, RT-PCR) PMID:36772997
- setb: (Pharyngula:Prim-25, RNA in situ)
- sfrp2: (Hatching:Long-pec, RNA in situ) PMID:22214306; (Hatching:Long-pec, RNA in situ) PMID:16504595
- sh2b1: (Hatching:Long-pec, RNA in situ) PMID:40915553
- sh2b2: (Hatching:Long-pec, RNA in situ) PMID:40915553
- sh2b3: (Larval:Protruding-mouth, RNA in situ) PMID:40915553; (Hatching:Long-pec, RNA in situ) PMID:40915553; 1 more
- sh3bgr: (Larval:Protruding-mouth, RNA in situ) PMID:27233781; (Larval:Day 4, RNA in situ) PMID:27233781
- sh3bgrl: (Larval:Protruding-mouth, RNA in situ) PMID:27233781
- sh3bgrl2: (Larval:Protruding-mouth, RNA in situ) PMID:27233781
- sh3pxd2b: (Pharyngula:High-pec, RNA in situ); (Hatching:Long-pec, RNA in situ)
- shha: (Hatching:Pec-fin, RNA-seq) PMID:39417578; (Larval:Protruding-mouth, RNA in situ) PMID:26030420; 21 more
- shhb (sonic hedgehog signaling molecule b): (Pharyngula:High-pec, RNA in situ); (Larval:Protruding-mouth, RNA in situ) PMID:26030420; 11 more
- shox: (Larval:Protruding-mouth, RNA in situ) PMID:21731768; (Larval:Protruding-mouth, RNA in situ) PMID:25483930; 1 more
- shox2: (Pharyngula:High-pec, RNA in situ); (Pharyngula:Prim-15, RNA in situ); 2 more
- si:ch211-156b7.4: (Hatching:Long-pec, RNA in situ) PMID:28455512
- si:ch211-222l21.1: (Hatching:Long-pec, RNA in situ); (Pharyngula:Prim-25, RNA in situ)
- si:ch211-265g21.1: (Hatching:Long-pec, RNA in situ) PMID:28455512
- si:dkey-204f11.66p: (Pharyngula:Prim-25, RNA in situ); (Pharyngula:Prim-15, RNA in situ)
- si:dkey-222f8.3: (Pharyngula:Prim-15, RNA in situ); (Pharyngula:High-pec, RNA in situ); 2 more
- slc25a3b: (Larval:Day 5, RNA in situ); (Larval:Protruding-mouth, RNA in situ); 1 more
- slc29a1a: (Pharyngula:Prim-25, RNA in situ); (Pharyngula:Prim-15, RNA in situ)
- slc2a10: (Larval:Protruding-mouth, RNA in situ) PMID:21553381
- slc43a2a (solute carrier family 43 member 2a): (Adult, RT-PCR) PMID:34534441
- slc44a4: (Pharyngula:Prim-15, RNA in situ) PMID:28013291; (Hatching:Long-pec, RNA in situ) PMID:28013291
- slc52a3-2b: (Pharyngula:Prim-15, RNA in situ); (Pharyngula:Prim-25, RNA in situ)
- slc71a1-1: (Larval:Day 4, RNA in situ) PMID:36124551; (Hatching:Long-pec, RNA in situ) PMID:36124551
- slc71a1-2: (Hatching:Long-pec, RNA in situ) PMID:36124551; (Larval:Day 4, RNA in situ) PMID:36124551
- slc7a1a: (Larval:Protruding-mouth, RNA in situ) PMID:32980952; (Larval:Day 5, RNA in situ) PMID:32980952
- slco1d1: (Pharyngula:Prim-15, RNA in situ); (Hatching:Long-pec, RNA in situ); 2 more
- slit3: (Pharyngula:High-pec, RNA in situ); (Hatching:Long-pec, RNA in situ); 2 more
- smad1: (Pharyngula:High-pec, RNA in situ); (Hatching:Long-pec, RNA in situ)
- smad6b: (Pharyngula:Prim-15, RNA in situ); (Pharyngula:Prim-25, RNA in situ)
- smad9: (Pharyngula:Prim-25, RNA in situ); (Pharyngula:Prim-15, RNA in situ)
- smarca4a: (Hatching:Long-pec, RNA in situ) PMID:21304516
- smarcad1a: (Larval:Protruding-mouth, RNA in situ) PMID:34296799
- smarcad1b: (Larval:Protruding-mouth, RNA in situ) PMID:34296799
- smc1al: (Hatching:Long-pec, RNA in situ) PMID:19723591
- smc2: (Hatching:Long-pec, RNA in situ) PMID:19723591
- smc3: (Hatching:Long-pec, RNA in situ) PMID:19723591
- smc4: (Hatching:Long-pec, RNA in situ) PMID:19723591
- smo: (Hatching:Long-pec, RNA in situ) PMID:11566855
- smoc1: (Hatching:Long-pec, immunohistochemistry) PMID:32209485
- smpx: (Larval:Protruding-mouth, RNA in situ) PMID:32197943
- smtnl2: (Hatching:Long-pec, RNA in situ); (Pharyngula:High-pec, RNA in situ)
- smyd1a: (Larval:Protruding-mouth, RNA in situ); (Hatching:Long-pec, RNA in situ); 1 more
- soat1: (Hatching:Long-pec, RNA in situ) PMID:27936201
- soat2: (Hatching:Long-pec, RNA in situ) PMID:27936201
- sod2: (Larval:Protruding-mouth, RNA in situ) PMID:25385799
- sost: (Larval:Protruding-mouth, RNA in situ) PMID:22575304
- sox5: (Pharyngula:High-pec, RNA in situ); (Hatching:Long-pec, RNA in situ)
- sox9a: (Larval:Protruding-mouth, RNA in situ) PMID:16096653; (Larval:Protruding-mouth, RNA in situ) PMID:30539698; 9 more
- sox9b: (Pharyngula:High-pec, RNA in situ); (Pharyngula:Prim-15, RNA in situ); 12 more
- sp7: (Pharyngula:Prim-25, RNA in situ) PMID:19161246
- sp8a: (Pharyngula:Prim-15, RNA in situ); (Pharyngula:Prim-25, RNA in situ) PMID:16221725; 1 more
- sp8b: (Pharyngula:High-pec, RNA in situ); (Hatching:Long-pec, RNA in situ)
- sp9: (Pharyngula:Prim-25, RNA in situ) PMID:16221725; (Pharyngula:Prim-25, RNA in situ) PMID:16501170
- sparc: (Larval:Day 4, RNA in situ) PMID:21670068; (Larval:Protruding-mouth, RNA in situ) PMID:18430553; 2 more
- spp1: (Hatching:Long-pec, RNA in situ) PMID:23578931; (Larval:Protruding-mouth, RNA in situ) PMID:19890913
- spry1: (Hatching:Long-pec, RNA in situ) PMID:18729221; (Larval:Day 5, RNA in situ) PMID:18729221
- srd5a2b (steroid-5-alpha-reductase, alpha polypeptide 2b): (Hatching:Long-pec, RNA in situ); (Pharyngula:High-pec, RNA in situ)
- srsf5a: (Hatching:Long-pec, RNA in situ) PMID:28934490
- ssb: (Pharyngula:Prim-25, RNA in situ); (Hatching:Long-pec, RNA in situ)
- ssrp1a: (Larval:Protruding-mouth, RNA in situ) PMID:23515471; (Pharyngula:Prim-25, RNA in situ) PMID:23515471; 1 more
- st3gal2: (Hatching:Long-pec, RNA in situ) PMID:25534026
- st3gal8: (Pharyngula:Prim-25, RNA in situ); (Pharyngula:High-pec, RNA in situ); 2 more
- st8sia6: (Hatching:Long-pec, RNA in situ) PMID:30709055
- stk10: (Pharyngula:High-pec, RNA in situ); (Hatching:Long-pec, RNA in situ)
- sulf1: (Hatching:Long-pec, RNA in situ) PMID:23959107
- swap70b: (Pharyngula:High-pec, RNA in situ) PMID:24177263
- tagln2: (Pharyngula:High-pec, RNA in situ); (Hatching:Long-pec, RNA in situ)
- tagln3b (transgelin 3b): (Pharyngula:High-pec, RNA in situ); (Pharyngula:Prim-15, RNA in situ); 2 more
- tanc2a: (Pharyngula:Prim-25, RNA in situ); (Pharyngula:Prim-15, RNA in situ)
- tars1: (Hatching:Long-pec, RNA in situ) PMID:30902983
- tars2: (Larval:Day 5, RNA in situ) PMID:37454282; (Larval:Protruding-mouth, RNA in situ) PMID:37454282
- tbc1d10aa: (Larval:Protruding-mouth, RNA in situ) PMID:34843939; (Hatching:Long-pec, RNA in situ) PMID:34843939
- tbl3: (Larval:Protruding-mouth, RNA in situ) PMID:22659140
- tbx18: (Larval:Day 4, RNA in situ) PMID:12175500; (Pharyngula:High-pec, RNA in situ); 7 more
- tbx2a: (Pharyngula:Prim-25, RNA in situ); (Pharyngula:Prim-15, RNA in situ); 2 more
- tbx2b: (Pharyngula:Prim-25, RNA in situ); (Pharyngula:High-pec, RNA in situ); 2 more
- tbx3a (T-box transcription factor 3a): (Hatching:Long-pec, RNA in situ) PMID:17460765
- tbx5a: (Hatching:Long-pec, RNA in situ) PMID:22619390; (Hatching:Long-pec, RNA in situ) PMID:19345202; 33 more
- tbx5b (T-box transcription factor 5b): (Pharyngula:Prim-25, RNA in situ) PMID:23441045
- tcf12: (Hatching:Long-pec, RNA in situ); (Pharyngula:Prim-25, RNA in situ); 3 more
- tcf7: (Hatching:Long-pec, RNA in situ) PMID:19161246; (Pharyngula:Prim-25, RNA in situ) PMID:19161246
- tcf7l1a: (Pharyngula:Prim-25, RNA in situ); (Hatching:Long-pec, RNA in situ); 2 more
- tdh: (Pharyngula:High-pec, RNA in situ); (Hatching:Long-pec, RNA in situ)
- tenm3: (Pharyngula:Prim-25, RNA in situ) PMID:10495292
- tfap2c: (Hatching:Long-pec, RNA in situ) PMID:17724731
- tfeb: (Larval:Protruding-mouth, RNA in situ) PMID:21932325
- tfg: (Larval:Protruding-mouth, RNA in situ) PMID:35986567; (Hatching:Long-pec, RNA in situ) PMID:35986567
- tgds: (Larval:Protruding-mouth, RNA in situ) PMID:41159851
- tgfb3: (Hatching:Long-pec, RNA in situ); (Hatching:Long-pec, RNA in situ) PMID:20406684; 4 more
- tgfbi: (Hatching:Long-pec, RNA in situ) PMID:19097068
- thbs1b: (Hatching:Long-pec, RNA in situ); (Pharyngula:High-pec, RNA in situ)
- thbs3a: (Hatching:Long-pec, RNA in situ); (Pharyngula:High-pec, RNA in situ)
- thbs4b: (Pharyngula:High-pec, RNA in situ); (Hatching:Long-pec, RNA in situ)
- thoc1: (Hatching:Long-pec, RNA in situ) PMID:32848183; (Larval:Protruding-mouth, RNA in situ) PMID:32848183
- thraa: (Adult, western) PMID:26802880; (Hatching:Long-pec, RNA in situ) PMID:26802880
- thrab: (Adult, western) PMID:26802880; (Hatching:Long-pec, RNA in situ) PMID:26802880
- thsd7aa: (Hatching:Long-pec, RNA in situ) PMID:21520329
- timm10: (Pharyngula:Prim-15, RNA in situ); (Pharyngula:High-pec, RNA in situ); 2 more
- timm13: (Pharyngula:Prim-15, RNA in situ); (Pharyngula:Prim-25, RNA in situ)
- tjp1a: (Hatching:Long-pec, RNA in situ) PMID:17632043
- tjp1b: (Hatching:Long-pec, RNA in situ) PMID:17632043
- tjp3 (tight junction protein 3): (Hatching:Long-pec, RNA in situ) PMID:17632043
- tk2: (Hatching:Long-pec, RNA in situ) PMID:22465854
- tle3a: (Pharyngula:Prim-25, RNA in situ); (Pharyngula:Prim-15, RNA in situ); 2 more
- tmem237a: (Larval:Protruding-mouth, RNA in situ) PMID:22152675
- tmem43: (Larval:Protruding-mouth, RNA in situ) PMID:36076925; (Hatching:Long-pec, RNA in situ) PMID:36076925
- tnfaip8l1 (tumor necrosis factor, alpha-induced protein 8-like 1): (Hatching:Long-pec, RNA in situ); (Pharyngula:Prim-25, RNA in situ); 2 more
- tnfrsf1b: (Hatching:Long-pec, RNA in situ) PMID:24567948
- tnfsf10l (TNF superfamily member 10, like): (Pharyngula:Prim-25, RNA in situ); (Pharyngula:Prim-15, RNA in situ)
- tnni4b.2: (Larval:Protruding-mouth, RNA in situ) PMID:19602390; (Larval:Day 4, RNA in situ) PMID:19602390
- tomm40l: (Pharyngula:High-pec, RNA in situ); (Hatching:Long-pec, RNA in situ); 2 more
- top2a: (Larval:Protruding-mouth, RNA in situ) PMID:19380487
- tpst1: (Pharyngula:High-pec, RNA in situ); (Hatching:Long-pec, RNA in situ)
- traf4a: (Pharyngula:Prim-25, RNA in situ) PMID:15749085; (Hatching:Long-pec, RNA in situ); 1 more
- trmt61a (tRNA methyltransferase 61A): (Pharyngula:Prim-25, RNA in situ); (Pharyngula:Prim-15, RNA in situ)
- trnt1: (Hatching:Long-pec, RNA in situ) PMID:26494905
- trpc6a: (Hatching:Long-pec, RNA in situ) PMID:18378501; (Larval:Protruding-mouth, RNA in situ) PMID:18378501
- trpv4: (Larval:Protruding-mouth, RNA in situ) PMID:17161658
- tshz3b: (Pharyngula:Prim-25, RNA in situ) PMID:21714061; (Pharyngula:Prim-25, RNA in situ) PMID:20108322; 1 more
- tsku (tsukushi small leucine rich proteoglycan homolog (Xenopus laevis)): (Pharyngula:High-pec, RNA in situ); (Pharyngula:Prim-15, RNA in situ); 2 more
- tspo: (Larval:Protruding-mouth, RNA in situ) PMID:19723704
- ttn.1: (Pharyngula:High-pec, RNA in situ); (Hatching:Long-pec, RNA in situ)
- ttn.2: (Hatching:Long-pec, RNA in situ); (Pharyngula:High-pec, RNA in situ)
- tufm: (Pharyngula:High-pec, RNA in situ); (Hatching:Long-pec, RNA in situ); 2 more
- twist1a: (Pharyngula:Prim-25, RNA in situ) PMID:17685477; (Pharyngula:Prim-15, RNA in situ) PMID:17685477
- twist1b: (Larval:Protruding-mouth, RNA in situ) PMID:19565261; (Larval:Protruding-mouth, RNA in situ) PMID:30372441; 1 more
- twist3: (Hatching:Long-pec, RNA in situ) PMID:19565261; (Larval:Protruding-mouth, RNA in situ) PMID:19565261; 1 more
- txndc12: (Hatching:Long-pec, RNA in situ) PMID:30359749
- ube2m: (Pharyngula:Prim-25, RNA in situ); (Larval:Protruding-mouth, RNA in situ); 1 more
- ucn1: (Larval:Protruding-mouth, RNA in situ); (Hatching:Long-pec, RNA in situ)
- ugdh: (Hatching:Long-pec, RNA in situ) PMID:14736743
- uhrf1: (Hatching:Long-pec, RNA in situ) PMID:17242348; (Pharyngula:Prim-15, RNA in situ) PMID:17242348
- uqcrc1: (Hatching:Long-pec, RNA in situ); (Pharyngula:Prim-25, RNA in situ)
- usb1: (Pharyngula:Prim-25, RNA in situ) PMID:26522474
- usp9: (Hatching:Long-pec, RNA in situ) PMID:18041927
- utp23: (Pharyngula:Prim-25, RNA in situ); (Pharyngula:Prim-15, RNA in situ); 2 more
- utp4: (Pharyngula:Prim-25, RNA in situ); (Pharyngula:Prim-15, RNA in situ)
- vasna: (Hatching:Long-pec, RNA in situ) PMID:16125671; (Pharyngula:Prim-15, RNA in situ) PMID:16125671
- vaspb: (Pharyngula:High-pec, RNA in situ); (Hatching:Long-pec, RNA in situ)
- vcanb: (Larval:Day 4, RNA in situ) PMID:15003632; (Larval:Protruding-mouth, RNA in situ) PMID:15003632; 1 more
- vcla: (Hatching:Long-pec, RNA in situ) PMID:23840804
- vdac2: (Larval:Protruding-mouth, RNA in situ)
- vdrb: (Pharyngula:Prim-15, RNA in situ); (Pharyngula:Prim-25, RNA in situ)
- vegfaa: (Hatching:Long-pec, RNA in situ) PMID:17698971
- vegfd: (Larval:Protruding-mouth, RNA in situ) PMID:24903752
- vgll4a (vestigial-like family member 4a): (Pharyngula:Prim-25, RNA in situ) PMID:29454044; (Hatching:Long-pec, RNA in situ) PMID:29454044
- vgll4b: (Larval:Protruding-mouth, RNA in situ) PMID:29454044; (Pharyngula:Prim-25, RNA in situ) PMID:29454044; 1 more
- vgll4l: (Hatching:Long-pec, RNA in situ) PMID:29454044; (Hatching:Long-pec, RNA in situ) PMID:23559552; 2 more
- vhl: (Hatching:Long-pec, RNA in situ) PMID:27777301
- vmp1: (Pharyngula:Prim-25, RNA in situ); (Hatching:Long-pec, RNA in situ); 2 more
- vwa2: (Hatching:Long-pec, RNA in situ) PMID:19861176
- wars1: (Hatching:Long-pec, RNA in situ) PMID:34872004
- wdr3: (Pharyngula:Prim-25, RNA in situ); (Pharyngula:Prim-15, RNA in situ)
- wdr46: (Pharyngula:Prim-25, RNA in situ); (Pharyngula:Prim-15, RNA in situ)
- wfs1a: (Hatching:Long-pec, RNA in situ) PMID:35325133
- wfs1b (Wolfram syndrome 1b (wolframin)): (Hatching:Long-pec, RNA in situ) PMID:35325133
- wif1 (wnt inhibitory factor 1): (Pharyngula:High-pec, RNA in situ); (Hatching:Long-pec, RNA in situ)
- wnt11: (Larval:Protruding-mouth, RNA in situ); (Pharyngula:Prim-15, RNA in situ); 3 more
- wnt3a (wingless-type MMTV integration site family, member 3A): (Pharyngula:Prim-25, RNA in situ) PMID:16221725
- wnt5b: (Hatching:Long-pec, RNA in situ) PMID:30327840
- wnt7aa (wingless-type MMTV integration site family, member 7Aa): (Pharyngula:Prim-25, RNA in situ) PMID:16221725
- wnt9a: (Hatching:Long-pec, RNA in situ) PMID:20566374
- wnt9b: (Pharyngula:Prim-25, RNA in situ) PMID:18694329
- wu:fb16e05: (Pharyngula:Prim-25, RNA in situ); (Hatching:Long-pec, RNA in situ)
- wu:fb17b11 (wu:fb17b11): (Hatching:Long-pec, RNA in situ); (Pharyngula:Prim-25, RNA in situ)
- wu:fb19a03: (Hatching:Long-pec, RNA in situ)
- wu:fb39a06: (Larval:Protruding-mouth, RNA in situ); (Hatching:Long-pec, RNA in situ); 2 more
- wu:fb63c04 (wu:fb63c04): (Hatching:Long-pec, RNA in situ)
- wu:fb71f10: (Hatching:Long-pec, RNA in situ)
- wu:fb74g02: (Pharyngula:Prim-25, RNA in situ); (Hatching:Long-pec, RNA in situ)
- wu:fc18c07: (Larval:Protruding-mouth, RNA in situ); (Hatching:Long-pec, RNA in situ); 1 more
- wu:fc24e06: (Hatching:Long-pec, RNA in situ); (Pharyngula:Prim-25, RNA in situ)
- wu:fc51d09: (Hatching:Long-pec, RNA in situ); (Pharyngula:Prim-25, RNA in situ)
- wu:fc57f07: (Hatching:Long-pec, RNA in situ); (Larval:Day 5, RNA in situ); 2 more
- wwtr1: (Hatching:Long-pec, RNA in situ) PMID:26478012; (Pharyngula:High-pec, RNA in situ) PMID:26478012; 1 more
- xbp1: (Hatching:Long-pec, RNA in situ); (Pharyngula:High-pec, RNA in situ)
- xirp2a: (Larval:Protruding-mouth, RNA in situ) PMID:24803652; (Hatching:Long-pec, RNA in situ) PMID:24803652
- yap1: (Pharyngula:Prim-25, RNA in situ) PMID:19393221; (Hatching:Long-pec, RNA in situ) PMID:19393221
- yars1: (Hatching:Long-pec, RNA in situ) PMID:34872004
- yif1a (Yip1 interacting factor homolog A (S. cerevisiae)): (Pharyngula:High-pec, RNA in situ); (Hatching:Long-pec, RNA in situ)
- ypel1 (yippee-like 1): (Pharyngula:Prim-25, RNA in situ); (Pharyngula:Prim-15, RNA in situ)
- zbtb16a: (Hatching:Long-pec, RNA in situ) PMID:26719025; (Pharyngula:Prim-25, RNA in situ) PMID:26719025
- zfand5a: (Hatching:Long-pec, RNA in situ)
- zgc:101858: (Pharyngula:Prim-15, RNA in situ); (Pharyngula:Prim-25, RNA in situ)
- zgc:113054: (Hatching:Long-pec, RNA in situ); (Pharyngula:High-pec, RNA in situ)
- zgc:113210: (Hatching:Long-pec, RNA in situ) PMID:19693699; (Larval:Protruding-mouth, RNA in situ) PMID:19693699
- zgc:66479: (Pharyngula:High-pec, RNA in situ); (Hatching:Long-pec, RNA in situ)
- zgc:92380: (Pharyngula:Prim-15, RNA in situ); (Pharyngula:Prim-25, RNA in situ); 2 more
- zgc:92827: (Hatching:Long-pec, RNA in situ); (Pharyngula:High-pec, RNA in situ)
- zic5: (Pharyngula:High-pec, RNA in situ); (Hatching:Long-pec, RNA in situ)
- zmat2: (Hatching:Long-pec, immunohistochemistry) PMID:32247068; (Hatching:Long-pec, RNA in situ) PMID:32247068
- znf219: (Hatching:Long-pec, RNA in situ) PMID:24155663
- znf32: (Hatching:Long-pec, RNA in situ) PMID:27626680; (Larval:Day 5, RNA in situ) PMID:27626680; 1 more
- znrf1: (Pharyngula:Prim-15, RNA in situ); (Pharyngula:Prim-25, RNA in situ)
- zp2.6: (Pharyngula:Prim-15, RNA in situ); (Pharyngula:Prim-25, RNA in situ)
